# Ibf2 (Insulator binding factor 2)

Organism: Drosophila melanogaster
Source: GTRD 18.06
Method: at least one ChIP-seq meta-cluster of the factor in the promoter, -1000 to +100 bp from the transcription start site

Bound genes (1505):
Spn28Db, Tmtc2, asRNA:CR44969, Dhx15, Socs36E, FBgn0030170, CG3294, ZC3H3, His4:CG31611, CG2059, Septin1, CG3226, CG6701, RpL27A, Mat1, spd-2, snoRNA:185, EndoB, mtSSB, CG3726, Su(P), Xport-B, Tpi, snRNA:U5:34A, Edg84A,
lace, Marcal1, CG42534, lncRNA:CR45474, RpS14a, CG6073, lncRNA:CR44528, Dh44, dpr2, sncRNA:128, Gip, lncRNA:CR44042, CG13531, snoRNA:229, snRNA:U4:39B, CG9393, asRNA:CR46082, alien, CG4238, snoRNA:Me28S-A2113, Opa1, CG34244, Fuca, CG10939, CG45060,
Rpt6, CG10602, wnd, CG31075, CG6429, CG42810, arr, eIF4E6, Scm, Snap24, twit, VhaPPA1-1, CG17855, asRNA:CR46005, Lsp2, CG15435, CrebB, Atg8a, Prx2, Tomosyn, CSN6, Glyp, CG34345, jing, lncRNA:CR44966,
VhaAC39-2, Task6, FBgn0267727, dmt, PIG-M, FBgn0037636, CG9399, lncRNA:CR45684, Megf8, Nrd1, CG11583, CG14893, lncRNA:CR41257, CG10283, Uba1, CG6878, snoRNA:Me28S-G3253, CG10051, Kdm2, CG2790, Itpr, Stat92E, Nhe2, CG32262, CG10737,
Arpc4, Maf1, VhaM9.7-a, CG11986, CG1648, lncRNA:CR44679, Rrp47, Sar1, CG42381, Ccdc114, Prip, lncRNA:CR44831, CG5273, mud, Oatp30B, Prosap, FBgn0259704, CG9449, geminin, Pde6, cpo, SNF4Agamma, CG31689, T48, RAF2,
GstE10, CG6983, CCHa1-R, clu, Rala, Tsp96F, kappaTry, IleRS-m, RpS3, lft, JMJD4, CG11413, Lnpk, CG7208, Rcd-1, CG5916, CG5001, MTF-1, LSm7, CG42512, PMCA, RpS9, CR45033, tko, CG6345,
betaCOP, NANS, Galphai, snoRNA:Psi18S-996, Pgant1, CG34002, CG14860, NC2alpha, coro, yrt, Arp5, Vsp37A, snRNP-U1-70K, bcd, Sgf29, Rack1, CG33017, Argk1, snRNA:U6:96Ac, SkpB, fal, Bx, CG12128, CG16736, Coq2,
CG42500, htt, dco, lncRNA:CR45311, CG10936, Septin4, CG13001, shot, CG43229, Mur11Da, Gbeta76C, tud, NijB, Galphas, Lac, mdy, Drp1, ave, CG13917, Mps1, CG3703, CG1674, mir-986, CG2924, BTBD9,
Gnptab, CG13893, MFS3, Vha100-4, dob, fdl, CG8249, CG5674, tRNA:Thr-AGT-1-4, Ugt316A1, dod, Yp3, PGRP-SD, HisRS, tRNA:Val-CAC-1-1, Ogdh, obe, Ehbp1, pall, par-1, Pkn, mei-S332, CG1575, CG13380, CG7785,
Tgi, CG34133, Fas1, bark, rdgBbeta, rad50, lncRNA:CR44923, unc-119, Hibch, Reck, Hers, lobo, lncRNA:CR43148, Nprl3, lncRNA:CR45128, CG3748, CG5823, Zw, Larp4B, Rca1, chn, Cpsf6, lncRNA:CR33963, velo, mge,
Rsbp15, Cda5, Dhdds, CG6421, CG1316, asRNA:CR45264, lncRNA:CR45465, NaPi-III, Fim, Plp, Cdc14, osy, Eglp1, Appl, Pp2B-14D, mthl3, CG11586, CG8765, GXIVsPLA2, Pits, Acsl, CG13501, CR44003, CG13170, CG33307,
CG10026, Tim17b1, CG7755, CG5087, Anp, Sap-r, Uch, eag, tant, Ufd1, DIP1, dap, Dis3, IFT52, CG12065, Art4, sNPF, ref(2)P, snoRNA:Or-aca4, Cyp12b2, Asator, mei-P22, Stam, RanBPM, CG5535,
dnt, S6KL, CG32061, Nup205, FBgn0265434, mei-W68, BuGZ, CG34174, cher, CG6966, Ald1, jp, dlt, TfIIEalpha, PIG-X, CG3009, Pldn, upSET, Fkbp59, snRNA:U2:34ABb, mfr, Xport-A, dbr, CG9626, cGlr2,
CG6465, Pgam5, Paip2, WASp, lncRNA:CR44292, CG43316, PIG-T, CG31036, snRNA:U1:95Ca, CG32024, CG11714, tgo, FBgn0033465, Cyp40, fbl, Mkrn1, Pph13, CG33099, CG16888, Ziz, CG2006, CG4174, CG30076, CkIIalpha-i3, ppk5,
CG46312, cos, scramb1, ftz-f1, Gpat4, CG9988, r, Rme-8, asRNA:CR43809, Syx16, mrj, ScsbetaA, FBgn0261014, CG8306, alph, Gnf1, Fer3, olf413, Act42A, rho-7, RhoGAP100F, blot, 14-3-3epsilon, CG10494, CG14829,
Fam92, tow, CG34132, toc, CG12531, asRNA:ASTR, tun, FBgn0259700, stmA, Hml, LTV1, RpL30, RhoGAP15B, RpS15, bug, CG9044, Sik3, CG17230, Ir60b, RpS28a, Sbp2, lncRNA:Hsromega, UbcE2H, CG33177, Desat1,
CG8677, Atox1, spirit, Vm32E, unc-5, Nemp, asRNA:CR44961, RpL37A, eIF5, mib1, tRNA:Thr-AGT-1-2, Abl, jet, Pgant4, CG10332, CG33270, CG6470, Men-b, dre4, FBgn0058178, Trpm, Cbl, Lsm10, EndoG, CG1738,
lncRNA:CR44662, Or71a, Cdc37, snoRNA:Psi28S-3342, ovo, twz, CG14321, Chmp1, CG9380, CG4049, CAHbeta, CG30440, Smg6, Shmt, CG15653, CG33093, CG8197, mthl9, CG10177, Spn77Bb, lin-28, fs(1)h, EDTP, mRpL50, FBgn0038421,
Meltrin, CG18259, vls, Rpn13, tRNA:Trp-CCA-2-6, CG9485, PAN2, CG8635, CG13312, CG31021, SmE, viaf, nolo, Boot, CG33958, CG31612, UQCR-C2, CG1677, pico, mRpL54, robo1, eIF3d1, CG42554, CG15544, Pp1-87B,
egr, CG17760, Tep3, Nost, wus, ics, Cyp4e2, lncRNA:CR43807, RpL29, lncRNA:CR45277, cpa, IntS12, CG42709, CG7460, Syb, Bmcp, Keap1, LysRS, dpr18, PAN3, Vps26, asRNA:CR44179, Cdk4, Ibf1, CG15025,
Or67b, mRpS29, EcR, ey, CG14401, CG42380, Agpat3, MED14, mms4, PNPase, Pomp, CG13365, Afg3l2, ASPP, rictor, GstE11, htk, primo-1, CG3808, Pgi, Dyb, CG15536, CG33632, mld, CG7692,
fs(1)M3, CG14355, Nedd8, Nepl4, CG11617, sub, gbb, CD98hc, Eip75B, Ulp1, Dsp1, Hacl, RpS15Aa, Rab26, exd, hts, Arp1, asRNA:CR45141, CG18343, PpV, Polr1B, mip120, CG17612, Claspin, CG6094,
Rpp30, MCU, Nhe3, Or63a, CaMKII, l(1)G0004, mew, CG14135, CheB93a, Poc1, GlcT, CG42806, CG31342, Snp, CG14990, Gdap2, TfIIA-S, sgll, ro, spz6, CG7341, lncRNA:CR42657, nrv2, Dlic, CG32767,
ND-B8, bbx, lncRNA:CR45339, CG11828, CG4927, Klc, CG30428, Mp, FBgn0014002, ush, crp, eco, Obp99b, Sox102F, ova, CG13284, Trmt61, CG6602, Abd-B, tut, CG31098, CG31523, Acbp3, Srp72, FRG1,
tRNA:Thr-AGT-2-1, CG42674, uri, Use1, Mcm7, snoRNA:Or-aca5, Top2, sktl, NSD, His1:CG33801, RpL34a, Axn, CG12849, CG16903, PIP4K, CG7857, Gug, CG9098, CG8173, Pvr, CG5180, CG31626, CG11608, Aldh, CG17207,
alpha-Man-Ia, mir-9384, Arms, Vav, RpS10a, cnc, Pus7, Ptpmeg, p47, Raf, Tpc1, CG30022, GCS2alpha, mRpL13, GlcAT-S, comt, CG12851, CG31928, CG42260, CG8366, AIMP1, CG45086, Tmem214, tRNA:Pro-CGG-2-3, PRAS40,
QIL1, CG8818, CG10171, sdt, CG9328, Gem3, CG15390, tub, SPoCk, CG32812, CG33453, Lrch, ari-1, rumi, CG46311, CG15465, Gprk2, Alms1a, mRNA-cap, sut3, mir-303, CG4041, Gale, CtsL1, Sirup,
CG31798, Pms2, CG44194, aurB, CG13445, UK114, CG32104, lncRNA:CR45717, Unc-76, CG4822, Orai, FASN1, lncRNA:CR43461, Tm1, CG46307, mts, Rpp14a, Jon25Bi, kuk, asRNA:CR45789, BicC, BHD, lncRNA:CR46258, Rtnl2, Gyc76C,
snoRNA:Me18S-C1096, CG33096, CG15196, mir-iab-8, CG3638, CG13326, ATP6AP2, CG9018, lncRNA:yar, sp3, snoRNA:Psi28S-2648, CG32365, Myo31DF, Dpm1, CheB93b, Fib, Eaf6, Rrp5, CG11263, Pfdn5, Spn, FBgn0265193, ric8a, Hnf4, Unc-115a,
CG42788, Tbce, Nadk1b, CG3358, CG43155, CG2162, Eh, Fpps, CG11030, Sur-8, Pfdn4, Pka-C3, Unr, Ptpmeg2, l(2)k09022, CG14186, CG8569, CG10512, CG4594, alphaKap4, Kcmf1, tRNA:Arg-ACG-1-2, RpS4, Orc4, Eaf,
GstO3, spen, CG33465, CG13086, Cftr, PheRS-m, sced, CG4269, lncRNA:CR43958, CG34054, Atpalpha, kipf, mfrn, Aps, Treh, CG2921, waw, nan, CG3253, Myd88, mnb, Zip99C, Usp12-46, Ptp52F, agt,
CG31637, CG12547, Lerp, CG10947, Reg-2, NAT1, RpL23, Jheh2, RpL22, CG15120, snoRNA:Psi28S-2949, CG2003, FBgn0025683, Mettl3, Syn2, CG14618, CG1239, DUBAI, Diap2, lin, tRNA:CR32123:Psi, Amph, Mrp4, InR, nuf,
CG7707, nonA, eIF4G2, Ing3, ND-49, dnc, Hgsnat, Eo, nAChRalpha7, CG5498, trbd, alt, COX5B, bam, Dera, CG42832, CG8675, LanB2, lncRNA:CR43144, nonA-l, UQCR-Q, Nop10, mIF2, Cluap1, CG32195,
eEF2, Acsx2, CG4970, Indy, CG6023, Acyp, CG7987, Nepl8, CG10959, CG6154, Top1, CG11523, NUCB1, lncRNA:CR45540, Mipp1, Mob4, DPCoAC, mbo, CG11815, lncRNA:CR44503, CG8661, jdp, kek4, CG43844, Trissin,
CG34033, Tasp1, cib, CG2993, csw, Baldspot, CG3698, CG15747, CG4293, CG31229, Teh1, RhoGAP93B, Tsp66E, CG43737, CG2321, CG8326, mRpL20, CG2225, Ugt50B3, lncRNA:CR45939, CG6293, YL-1, lqf, CG2201, for,
CG18661, CG7408, ZnT63C, Letm1, CR18217, asRNA:CR45175, CG12617, mir-982, CR33318, l(2)k05911, CG14810, Sin3A, CG1416, CG8500, ND-15, ytr, frtz, mRpS6, Acadvl, shg, BORCS7, CG17375, Yod1, CycT, CG3288,
Dpy-30L1, yki, CG7101, Nadk1a, pan, rl, Dlg5, CG32107, rg, CG6885, Cap-G, CG31279, nod, Saf-B, Obp56b, Vrp1, lncRNA:CR45421, CG3626, Ptth, pcx, CG33111, CG9948, mir-4981, CG3085, Abp1,
rgr, Ir68b, CG15517, cno, sl, CG42379, Ns1, Uev1A, CG6195, cerv, Mfe2, CG6051, CG7029, alpha-Est10, N, SLO2, CG10011, Hr39, acs, Phb2, Spt-I, Argp, CR33319, CG12054, CG10077,
Rpn10, l(2)SH0834, CG32486, RpS2, fipi, CG12395, Dg, lncRNA:CR44284, Rab2, grnd, CG17681, mRpS11, Oseg5, asRNA:CR44843, CG31041, ATPsynC, Irk3, solo, Lnk, CG15213, baf, CG14966, Ugt36F1, CG5767, ced-6,
ens, Tlk, His3.3B, Atg16, eEF1delta, CG15160, Gp150, CG12520, Smg5, Mur82C, CG8478, smg, snRNA:U2:34ABc, Hs6st, Mic26-27, CG11983, CG17562, betaGlu, CG11398, Rtnl1, PGRP-SC2, lncRNA:CR44986, Tom20, CG10600, mRpL1,
Fancm, Ance, Egfr, r-l, lncRNA:CR45699, CG8861, alphaTub84D, mir-34, uzip, CG8298, CG13912, CG4860, grh, psq, CG12974, lncRNA:roX1, CG9030, CG15742, CG7367, CG8927, Pde11, CG45067, CG45061, Membrin, CG14414,
dmrt93B, NLaz, Archease, CG1847, Uhg1, lark, Cks30A, sncRNA:641, CG5676, nahoda, blw, Hacd2, CG4502, PMP34, Pi3K68D, CG1951, lncRNA:CR44974, Lk6, U2af38, CG14903, CG7156, CG34039, Dhc36C, Ankle2, SREBP,
CG4459, spg, Tim23, CG18659, Su(fu), gus, CG32473, Hecw, Ubc6, Acsx1R, eEF1alpha1, RpS15Ab, mEFTs, Prtl99C, CG6040, Tpst, CG32263, VhaAC45, CG32573, dgrn, MtnA, CSN8, Srr, CG8620, CG7950,
CG13949, Prosalpha5, Vha55, mRpL40, PhKgamma, opm, asl, Klp98A, alpha-Spec, Uhg4, Su(dx), Inx5, wgn, CG32440, CCT4, lncRNA:CR44458, CG11050, Smyd4-4, TfIIS, corn, Arl4, Rlip, mir-4949, l(3)psg2, tRNA:Ala-CGC-1-3,
Tbc1d15-17, asRNA:CR44724, CG12075, Crtc, EMC3, Apc, sip3, Apl, muskelin, CG12986, stc, CG7011, CG4622, p23, rha, und, vas, His3:CG31613, Rpt6R, Xpac, CG18081, CG3603, DhpD, Pax, fax,
pon, melt, CG18528, tacc, Camp, CG9304, cta, PIG-B, CG11360, CG42637, CG5989, kis, CG7655, Kank, CG5973, Csp, cindr, Rubicon, Tak1, mRpL34, trx, raw, Atg4b, puc, FBgn0029082,
MetRS, CG6788, Stip1, lncRNA:CR44712, lncRNA:CR45215, norpA, Atg18b, nwk, CG3609, CG2246, CG4678, asRNA:CR44512, MESR6, Gycbeta100B, RpL3, lncRNA:CR44415, CG12159, CG8441, CG7509, cu, ACXD, CG3335, eIF4A, Mgstl, Oat,
goe, CG34253, heph, CG5758, pippin, Agpat4, Svil, lncRNA:CR45340, lncRNA:CR45187, BI-1, CCT8, Or59a, Np, Sos, Orcokinin, sea, CG10931, Wnk, CG9068, GLaz, Dph2, BoYb, CG15279, Taf11, CG1607,
Ibf2, CG12236, step, Nthl1, CG43072, bun, CG4022, Hcf, CG6961, CG12991, CG1532, CG14968, CG5902, CG5808, PolI, RpS7, CG6693, Exn, HERC2, CG5445, SppL, lncRNA:CR43130, CG33635, CG9286, CG7906,
Ero1L, CG33775, GstE1, Zip89B, Khc, CG7523, Mpcp2, Jhbp4, lsn, CG13430, tRNA:Arg-ACG-1-3, Edem1, Serinc, LSm3, CG10340, snRNP-U1-C, CG32647, Actn3, Mgat2, CG10254, FBgn0082953, mRpL33, lost, CG30289, lncRNA:CR45369,
betaTub97EF, Tis11, CG33095, Scp1, CG30103, Reph, CG4476, Npc2b, CG33792, RhoGEF3, CG32264, rtv, Gclc, LanB1, chic, CG14621, CG33272, Panx, lncRNA:CR43358, FBgn0260388, CG16952, Roe1, lncRNA:CR43686, RpS11, kug,
THADA, gudu, brn, Try29F, CG9902, Cnx99A, Chchd3, OXA1L, gny, Lis-1, Best2, Prat, CR43142, RyR, CG32071, MetRS-m, inc, Hsp68, Duba, CG6426, Sec20, Pur-alpha, CG6479, CG32373, Pc,
cic, e(y)3, achi, Stoml2, FBgn0035987, Secp43, side-II, mRpL12, GstD11, CG45049, CG2063, lectin-22C, CG13896, lt, PGRP-LA, CG14762, CG2017, Dyrk2, Rfk, spir, vari, CalpA, CG14196, RpS13, CG30380,
CG43658, CG14795, CG2909, jagn, Cul1, mthl10, CG7518, FBgn0259234, CG9920, Sgs3, RpL36A, Rpn6, Wdr62, lncRNA:CR45937, SMC1, c11.1, Mtp, snoRNA:Me28S-G3081a, Remo, Hydr1, Esyt2, CG7194, FBgn0038035, CG10433, GCS1,
nemy, CG15084, Arts, FeCH, RpS17, nxf4, lncRNA:CR43911, CG9853, Naa20B, Gp93, asRNA:CR45806, modSP, CR43670, ec, RtcB, Vps45, mod(mdg4), Galphaq, CG9288, Pka-R2, asRNA:CR44169, CG6106, CG5790, CG42680, ana,
Adar, HP5, CG10232, CG13603, CG7227, CG45084, CG7745, CG33626, Taf1, raskol, PDZ-GEF, RpS23, Shab, CG17327, obst-A, tRNA:Ala-CGC-1-2, mtd, CG32599, E(bx), pk, CG34005, CG31810, Cog6, CG5149, CLIP-190,
Argk2, nej, CG42375, CG11756, jb, galectin, CG2906, Jon65Ai, CG13151, CG42700, CG15715, NHP2, rho-6, prage, CG11964, Hsp70Bbb, lncRNA:CR44749, jigr1, Cyp6a16, Trx2, gol, CG14932, capu, pkaap, Sxl,
pdgy, Tsp39D, CG11123, MED25, CG9107, CG6153, CG42353, BOD1, ERp60, CG10137, bt, CG30010, Cip4, Gabat, CG5913, CG5877, KrT95D, l(1)G0289, CG15306, CG4101, P5cr-2, atms, pzg, gukh, Mapmodulin,
CG30349, Septin2, dos, Nazo, Tdg, Mtpalpha, CG6282, spn-A, CG42833, Imp, hpo, grk, lwr, CG5346, Sfxn2, lectin-28C, Snx3, Rbcn-3B, bwa, Rsph3, Evi5, tw, RabGGTa, scaf, Gs1,
CG32301, loqs, klar, RNF220, CG42268, tzn, CG3556, FBgn0259705, IM18, CG31337, D1, UQCR-11, Icmt, Atac3, CG17544, lncRNA:CR44315, Pi4KIIalpha, CG6621, CG14764, Mvd, CG7872, CG13689, eIF3c, smash, Lectin-galC1,
Cdc7, Aldh-III, CG42495, CG33108, lncRNA:CR44726
